Organism: Gallus gallus
Source: Gene Ontology annotations
Aspect: molecular function
Evidence codes: IBA biological aspect of ancestor; IEA electronic annotation

Genes annotated directly (3):
- KCTD2 (potassium channel tetramerization domain containing 2): enables, IBA
- DCUN1D2: enables, IBA
- SKP1 (S-phase kinase-associated protein 1): enables, IBA

Genes annotated directly: enables, IBA; IEA (7):
DCUN1D5, KCTD21, RBX1, DCUN1D1, KCTD17, DCUN1D3, KLHL36

Genes annotated directly: enables, IEA (8):
- DDB1 (damage specific DNA binding protein 1)
- BTBD1 (BTB domain containing 1)
- ASB2 (ankyrin repeat and SOCS box containing 2)
- PARK2 (parkin RBR E3 ubiquitin protein ligase)
- RNF7 (ring finger protein 7)
- A0A8V0ZG70
- KLHL21 (kelch like family member 21)
- KLHL3 (kelch like family member 3)

GO term: cullin family protein binding
Binding to a member of the cullin family, hydrophobic proteins that act as scaffolds for ubiquitin ligases (E3).
Identifier: GO:0097602
Parent terms: is a protein binding
